Organism: Homo sapiens
Source: Harmonizome dataset HMDB Metabolites of Enzymes
Set type: metabolite
Association: protein-metabolite associations by manual literature curation
Measurement: association by literature curation

Genes (34):
APOA1, APOA4, APOA5, APOB, APOC3, APOE, CD36, CEL, CES1, CETP, CPT1A, CPT1B, CPT2, DGAT1, DGAT2, LIPA, LIPC, LIPE, LIPF, LIPG, LPL, MGLL, MOGAT1, MOGAT2, MOGAT3,
MTTP, P4HB, PLB1, PNLIP, PNLIPRP1, PNLIPRP2, PNPLA3, PNPLA4, SLC27A1

Gene set: TG(18:1(11Z)/22:4(7Z,10Z,13Z,16Z)/22:4(7Z,10Z,13Z,16Z))
Link: http://www.hmdb.ca/metabolites/HMDB49525
